microRNA set: Carcinoma breast
Species: Homo sapiens
Database: miEAA, MNDR precursor

microRNAs (16):
- hsa-mir-1303
- hsa-mir-485
- hsa-mir-183
- hsa-mir-375
- hsa-mir-127
- hsa-mir-421
- hsa-mir-486-1
- hsa-mir-122
- hsa-mir-182
- hsa-mir-99a
- hsa-mir-561
- hsa-mir-221
- hsa-mir-206
- hsa-mir-542
- hsa-mir-18a
- hsa-mir-503
